TMPRSS12
Homo sapiens, Enrichr library BioPlex 2017

Set type: proteins that physically interact with the named protein or belong to its complex
Resource: http://bioplex.hms.harvard.edu/

Genes (16):
ABCA3, ALG9, AMIGO1, DPY19L4, FZD2, FZD6, GNB2, PIGB, PKD2, POMT1, SIDT2, SLC47A1, SNCA, SOAT1, TMPPE, ZMPSTE24
